microRNA set: GPX2
Species: Homo sapiens
Database: miEAA, miRTarBase mature

microRNAs (2):
hsa-miR-17-3p, hsa-miR-335-5p
